Organism: Arabidopsis thaliana
Source: miEAA, miRBase Seed family mature

microRNAs (2):
- ath-miR169b-3p
- ath-miR169a-3p

microRNA set: GCAAGUU
